PMC11996883-jci-135-181659-s295.pdf-62-ETV1_ETV1
Homo sapiens, Harmonizome dataset Rummagene Transcription Factor Associations 2026

Study: PMC11996883
Set type: transcription factor
Association: gene-transcription factor associations from automated text-mining of biomedical literature
Measurement: association by text-mining

Genes (12):
FGFR3, IL2RB, KMT2A, MET, NCOA2, NUMBL, PDGFRA, PRKACA, RELA, SS18, TFE3, TYK2
